Compounds and their targets, Probes & Drugs
Organism: Homo sapiens
Each line gives the genes, then the name.

MGMT (covalent) -> PD135991
MGMT (covalent) -> PD135993
MGMT (covalent) -> PD135994
MGMT (covalent; cellular pActivity 8.05) -> PD135992
MGR_0879 (biochemical pActivity 4.44) -> cmp12b
MGR_0879 (biochemical pActivity 4.55); CRBN (biochemical pActivity 4.29) -> Glutarimide
MGR_0879 (biochemical pActivity 4.7) -> cmp7f
MGR_0879 (biochemical pActivity 4.7) -> cmp7h
MGR_0879 (biochemical pActivity 4.92) -> cmp5b
MGR_0879 (biochemical pActivity 4.92) -> cmp11a
MGR_0879 (biochemical pActivity 4.92) -> cmp12a
MGR_0879 (biochemical pActivity 4.96) -> cmp4b
MGR_0879 (biochemical pActivity 5.05) -> cmp7c
MGR_0879 (biochemical pActivity 5.05); CRBN (biochemical pActivity 5.48); DDB1 (biochemical pActivity 5.48) -> cmp4d
MGR_0879 (biochemical pActivity 5.37); CRBN (biochemical pActivity 4.65) -> SUCCINIMIDE
MGR_0879 (biochemical pActivity 5.4) -> cmp7d
MIF (biochemical pActivity 4.14) -> NEBIVOLOL
MIF (biochemical pActivity 4.36; cellular pActivity 4.16); SIGMAR1 (biochemical pActivity 6.99); HDAC6 (biochemical pActivity 6.01) -> MIF Antagonist
MIF (biochemical pActivity 4.4); TRPA1 (activator; biochemical pActivity 5.6) -> N-Acetyl-4-benzoquinone imine
MIF (biochemical pActivity 4.6) -> L-Sulforaphane
MIF (biochemical pActivity 4.68) -> CL-241969
MIF (biochemical pActivity 4.89) -> MKA031
MIF (biochemical pActivity 5.02); PFKFB3 (biochemical pActivity 6.88) -> YZ9
MIF (biochemical pActivity 5.09) -> PD181063
MIF (biochemical pActivity 5.11); IDO1 (biochemical pActivity 5.16) -> DP00477
MIF (biochemical pActivity 5.16) -> PD004494
MIF (biochemical pActivity 5.16) -> PD004919
MIF (biochemical pActivity 5.16) -> WAY-274954
MIF (biochemical pActivity 5.2); PF3D7_1229400 (biochemical pActivity 5.0) -> EPOXYAZADIRADIONE
MIF (biochemical pActivity 5.35) -> PD021682
MIF (biochemical pActivity 5.46) -> N-(2-bromobenzoyloxy)-4-chlorobenzamide
MIF (biochemical pActivity 5.47) -> PD181273
MIF (biochemical pActivity 5.52); CD74 (biochemical pActivity 5.4) -> Benzofuran-2-yl(indolin-1-yl)methanone
MIF (biochemical pActivity 5.89) -> PD004496
MIF (biochemical pActivity 6.0); CD74 (biochemical pActivity 4.6) -> PD181268
MIF (biochemical pActivity 6.13); NPC1 (biochemical pActivity 5.25) -> PD183125
MIF (biochemical pActivity 6.24); REP (biochemical pActivity 6.27) -> PD120911
MIF (biochemical pActivity 6.3); CD74 (biochemical pActivity 5.82) -> PD181272
MIF (biochemical pActivity 6.4) -> PD181551
MIF (biochemical pActivity 6.45) -> PD179627
